Organism: Homo sapiens
Source: Harmonizome dataset Pathway Commons Protein-Protein Interactions
Set type: interacting protein
Association: protein-protein associations from low-throughput or high-throughput protein-protein interaction data
Measurement: association by data aggregation

Genes (13):
ABL1, CSN2, NRF1, BICD2, NUDCD2, TGFBR1, ACVR1, GRB2, UBC, HSP90AA1, FYN, NCK1, HSP90AB1

Gene list: NEK8
NIMA-related kinase 8. This gene encodes a member of the serine/threionine protein kinase family related to NIMA (never in mitosis, gene A) of Aspergillus nidulans. The encoded protein may play a role in cell cycle progression from G2 to M phase. Mutations in the related mouse gene are associated with a disease phenotype that closely parallels the juvenile autosomal recessive form of polycystic kidney disease in humans. [provided by RefSeq, Jul 2008] (NCBI Entrez Gene Database, 284086)
Link: http://www.ncbi.nlm.nih.gov/gene/284086
